iModulon: UV-tfb3 iModulon
Species: Sulfolobus acidocaldarius DSM 639
Database: iModulonDB, dataset modulome
Regulator: tfb3
Function: tfb3-dependent UV stress response
Category: Stress Response
Overlap with the known regulon: precision 94%, recall 94%
Method: independent component analysis of an RNA expression compendium
Expression variance explained: 2.27%

Member genes:
- cedA2 (SACI_RS11810): DNA import protein CedA2
- cedA (SACI_RS02695): DNA import protein CedA
- cedA1 (SACI_RS02700): DNA import protein CedA1
- tfb3 (SACI_RS03170): TFIIB-type zinc ribbon-containing protein [Transcription]
- herA_2 (SACI_RS03180): HerA helicase, ATP-binding protein (VirB4/HerA/CedB homolog) [Replication, recombination and repair]
- cedB (SACI_RS03575): DNA import protein CedB (ATP-binding) [Replication, recombination and repair]
- Saci_0951 (SACI_RS04540): hypothetical protein
- Saci_1225 (SACI_RS05840): hypothetical protein
- SACI_RS06010: hypothetical protein
- Saci_1270 (SACI_RS06065): MFS family permease [Amino acid transport and metabolism]
- Saci_1302 (SACI_RS06225): hypothetical protein
- upsX (SACI_RS07125): hypothetical protein
- upsE (SACI_RS07130): type II/IV secretion system ATPase subunit [Cell motility]
- upsF (SACI_RS07135): hypothetical protein [Cell motility]
- upsA (SACI_RS07140): hypothetical protein
- upsB (SACI_RS11670): hypothetical protein
